Set: receptors
Species: Homo sapiens
Database: Harmonizome dataset GeneRIF Biological Term Annotations
Set type: biological term
Association: gene-biological term associations from literature-supported statements describing functions of genes
Measurement: association by literature curation

Genes (1574):
A2M, AAGAB, ABCA1, ABCB1, ABCC11, ABCC8, ABCG2, ACE, ACE2, ACKR3, ACP3, ACSL3, ACTN4, ACTR2, ACTR3, ACVR1, ACVR1B, ACVR1C, ACVR2A, ACVR2B, ACVRL1, ADA, ADAM10, ADAM17, ADAM22,
ADARB1, ADCY2, ADCY4, ADCY6, ADCYAP1, ADCYAP1R1, ADGRE2, ADGRE3, ADGRE5, ADGRG6, ADIPOQ, ADIPOR1, ADIPOR2, ADM, ADORA1, ADORA2A, ADORA2B, ADORA3, ADRA1A, ADRA1B, ADRA1D, ADRA2A, ADRA2B, ADRA2C, ADRB1,
ADRB2, ADRB3, AFP, AGAP2, AGER, AGFG1, AGRP, AGT, AGTR1, AGTR2, AHR, AIFM3, AJUBA, AKAP12, AKR1B1, AKR1C1, AKR1C2, AKT1, AKT1S1, ALOX5, ALOX5AP, AMBP, ANGPT1, ANGPT2, ANKRD13C,
ANKRD30A, ANPEP, ANTXR1, ANTXR2, ANXA1, ANXA6, AP2M1, AP4M1, APBB1IP, APCS, APLNR, APOA1, APOA5, APOBEC3G, APOE, APOH, APOM, APP, APPL1, AR, ARC, AREG, ARF4, ARF6, ARHGEF1,
ARHGEF11, ARHGEF12, ARHGEF25, ARID1A, ARL13B, ARR3, ARRB1, ARRB2, ARRDC3, ARSA, ASIC1, ATF4, ATM, ATP2B4, ATP6AP2, ATP7B, ATXN7L3, AURKA, AURKB, AVP, AVPR1A, AVPR1B, AVPR2, AXL, B3GAT1,
BAD, BAMBI, BAX, BCAM, BCAS2, BCL11A, BCL2, BCL2L1, BCL2L11, BCR, BDKRB1, BDKRB2, BDNF, BECN1, BGN, BID, BIRC5, BMP15, BMP2, BMP4, BMP6, BMP7, BMPR1A, BMPR1B, BMPR2,
BPIFA1, BRAF, BRCA1, BSG, BTK, C3, C5, C5AR1, C5AR2, CABP1, CACNA1B, CACNA1C, CACNG2, CADM1, CADM3, CALB2, CALCA, CALCR, CALCRL, CALM1, CALM3, CALR, CAMP, CASP10, CASP3,
CASP8, CASP9, CASR, CAT, CATSPER1, CAV1, CAV2, CAV3, CBL, CBLB, CBLIF, CC2D1A, CCDC50, CCDC88A, CCK, CCKAR, CCKBR, CCL11, CCL13, CCL15, CCL18, CCL2, CCL20, CCL24, CCL26,
CCL3, CCL4, CCL5, CCN1, CCN2, CCN3, CCND1, CCND3, CCNG1, CCR1, CCR2, CCR3, CCR4, CCR5, CCR7, CCR9, CD14, CD163, CD19, CD1C, CD1D, CD200, CD200R1, CD209, CD22,
CD226, CD244, CD27, CD274, CD28, CD2AP, CD300C, CD33, CD36, CD38, CD4, CD40, CD44, CD46, CD47, CD48, CD5, CD55, CD59, CD70, CD74, CD80, CD81, CD86, CD8A,
CDC37, CDC42, CDH1, CDH13, CDH2, CDH5, CDK5, CDK5R1, CDKN1A, CDT1, CEACAM1, CEACAM5, CEBPA, CEBPB, CEBPD, CFLAR, CFTR, CGA, CHMP4A, CHMP4B, CHN2, CHRFAM7A, CHRM1, CHRM2, CHRM3,
CHRNA3, CHRNA4, CHRNA5, CHRNA6, CHRNA7, CHRNB2, CHRNB3, CHRNB4, CHRNE, CIDEA, CLDN3, CLDN4, CLEC12A, CLEC1B, CLEC2A, CLEC4D, CLEC4E, CLEC4G, CLEC4M, CLEC7A, CLN5, CMKLR1, CMKLR2, CNDP2, CNIH1,
CNR1, CNR2, CNTF, CNTFR, COL18A1, COLEC12, COMT, COPS5, CPD, CPM, CR1, CR2, CRABP1, CRABP2, CRCP, CREB1, CREBBP, CRH, CRHR1, CRHR2, CRIPTO, CRK, CRLF2, CRP, CSF1,
CSF1R, CSF2, CSF2RA, CSF3, CSF3R, CSK, CSNK2A1, CSPG5, CTNNA1, CTNNB1, CTNNBIP1, CTSB, CTSK, CTTN, CUBN, CUL4A, CX3CL1, CX3CR1, CXADR, CXCL1, CXCL10, CXCL11, CXCL12, CXCL2, CXCL6,
CXCL8, CXCR1, CXCR2, CXCR3, CXCR4, CXCR5, CYLD, CYP19A1, CYP26A1, CYP2C9, CYP2D6, CYP3A4, CYP4X1, CYP4Z1, CYSLTR1, CYSLTR2, CYTH3, DAB1, DAB2, DAP3, DCAF6, DCC, DCN, DCT, DDB1,
DDIT4, DDR1, DDR2, DDX3X, DEDD, DEDD2, DEFB103B, DEFB4A, DELE1, DERL1, DGCR6, DGKD, DGKE, DICER1, DIO1, DISC1, DLG1, DLG2, DLG4, DLGAP1, DLL1, DLL4, DNAJC14, DNAJC7, DNASE1,
DNM2, DOK1, DOK2, DPP4, DRD1, DRD2, DRD3, DRD4, DRD5, DSCAM, DTL, DUSP1, DUSP3, DUSP4, DUSP5, ECE1, EDA, EDA2R, EDAR, EDF1, EDN1, EDNRA, EDNRB, EEA1, EFNA1,
EFNA3, EFNA4, EFNB1, EFNB2, EGF, EGFR, EGR1, EGR3, EIF2AK2, EIF2AK3, ELANE, ELMO2, EMILIN2, ENG, ENPEP, ENPP1, ENPP2, ENTPD1, ENTPD3, ENY2, EP300, EPAS1, EPB41L1, EPB41L3, EPHA2,
EPHB1, EPHB2, EPHB3, EPHB4, EPHB6, EPO, EPOR, ERBB2, ERBB3, ERBB4, ERCC6, ERLIN1, ERLIN2, ERN1, ERRFI1, ESR1, ESR2, ESRRA, ESRRB, ESRRG, ETV5, EZR, F10, F13A1, F2,
F2R, F2RL1, F2RL2, F2RL3, F3, F7, FAAH, FADD, FARP2, FAS, FASLG, FASN, FAT1, FBLN5, FCAR, FCER2, FCGR1A, FCGR2A, FCGR2B, FCGR3A, FCGR3B, FERMT3, FFAR1, FFAR2, FFAR3,
FFAR4, FGF1, FGF19, FGF2, FGF21, FGF23, FGF6, FGF7, FGF9, FGFR1, FGFR2, FGFR3, FGFR4, FHL2, FKBP1A, FKBP1B, FKBP4, FKBP5, FLNA, FLT1, FLT3, FLT3LG, FLT4, FMR1, FN1,
FOLR2, FOS, FOXO1, FOXP1, FOXP3, FPR1, FPR2, FPR3, FRS2, FRS3, FSHR, FST, FUT4, FYB1, FYN, FZD1, FZD4, FZD7, FZD8, GABARAP, GABBR1, GABBR2, GABRA1, GABRA2, GABRA3,
GABRA4, GABRA5, GABRB1, GABRB2, GABRB3, GABRD, GABRE, GABRG2, GABRQ, GABRR1, GABRR3, GAL, GALR1, GALR2, GALR3, GAS1, GAS6, GAST, GATA1, GATA3, GCG, GDE1, GDF2, GDF5, GDF6,
GDF7, GFRA1, GFRA2, GGA3, GHRHR, GHRL, GHSR, GIPR, GJB2, GLB1, GLP1R, GLP2R, GLRA1, GLRA3, GLRB, GMDS, GNA11, GNA12, GNA13, GNA15, GNAI1, GNAI3, GNAO1, GNAQ, GNAS,
GNAT3, GNB1, GNB3, GNE, GNRH1, GNRH2, GNRHR, GOLGA3, GP1BA, GP6, GPBAR1, GPC1, GPC3, GPER1, GPHA2, GPHB5, GPHN, GPR107, GPR17, GPR25, GPR35, GPR37, GPR37L1, GPR50, GPR55,
GPR65, GPR87, GPRASP1, GPS2, GRB14, GRB2, GREB1, GRIA1, GRIA2, GRIA3, GRIA4, GRID2, GRIK1, GRIK2, GRIK3, GRIK4, GRIN1, GRIN2A, GRIN2B, GRIN2C, GRIN3A, GRIN3B, GRIP1, GRK2, GRK4,
GRM1, GRM2, GRM3, GRM5, GRM6, GRN, GRPR, GSK3A, GSK3B, GSTM2, GUCY2C, GZMB, H2AC20, HAS2, HAVCR1, HAVCR2, HCAR2, HCAR3, HCLS1, HCN4, HCRTR1, HCRTR2, HDAC3, HDAC4, HDC,
HFE, HGF, HGS, HIC1, HIF1A, HJV, HLA-A, HLA-B, HLA-C, HLA-DQB1, HLA-DRA, HLA-DRB1, HLA-E, HLA-F, HLA-G, HMGB1, HMGCR, HMMR, HMOX1, HNF4A, HOMER1, HOTAIR, HPGD, HPSE, HRAS,
HRH1, HRH2, HRH3, HRH4, HSD11B2, HSP90AA1, HSP90AB1, HSPA2, HSPA4, HSPA9, HSPB1, HSPB8, HSPD1, HSPG2, HTN3, HTR1A, HTR1B, HTR2A, HTR2B, HTR2C, HTR3A, HTR3B, HTR3E, HTR4, HTR5A,
HTR6, HTR7, HTT, ICAM1, ICAM2, ICAM3, ICAM4, ICOS, IFI27, IFIH1, IFNA1, IFNA2, IFNAR1, IFNAR2, IFNB1, IFNG, IFNGR1, IFNGR2, IFNL1, IFNL2, IFNL3, IFNLR1, IGF1, IGF1R, IGF2,
IGF2R, IGFBP1, IGH, IGHV3-7, IGHV4-34, IL10, IL10RB, IL13, IL13RA1, IL13RA2, IL15, IL15RA, IL17A, IL17RA, IL17RC, IL17RD, IL18, IL18RAP, IL19, IL1A, IL1B, IL1R1, IL1RN, IL2, IL20,
IL20RA, IL20RB, IL21, IL22, IL22RA1, IL22RA2, IL23R, IL24, IL25, IL27, IL2RA, IL2RB, IL2RG, IL3, IL3RA, IL4, IL4R, IL5, IL5RA, IL6, IL6R, IL6ST, IL7R, IL9R, ILK,
INHA, INHBA, INHBB, INHBC, INPP5D, INPPL1, INS, INSR, IPO5, IRAK1, IRAK4, ITGA1, ITGA11, ITGA2, ITGA2B, ITGA3, ITGA4, ITGA5, ITGA6, ITGA9, ITGAL, ITGAM, ITGAV, ITGB1, ITGB2,
ITGB3, ITGB4, ITGB5, ITGB6, ITGB7, ITGB8, ITK, ITLN1, ITPR1, ITPR2, ITPR3, JAG1, JAK1, JAK2, JAK3, JMJD1C, JUN, KAT6A, KCNA3, KCND1, KCND2, KCNH2, KCNJ11, KCNJ6, KCNK2,
KCNMA1, KDELR1, KDR, KHDRBS1, KIF2C, KIF3A, KIF3B, KIR2DL1, KIR2DL2, KIR2DL3, KIR2DL4, KIR2DL5A, KIR2DL5B, KIR2DS1, KIR2DS2, KIR2DS4, KIR2DS5, KIR3DL1, KIR3DS1, KISS1, KISS1R, KIT, KITLG, KL, KLF15,
KLHL24, KLK1, KLK4, KLRA1P, KLRC1, KLRD1, KLRF1, KLRG1, KLRK1, KNG1, KPNA2, KPNB1, KRAS, LAMA4, LAMA5, LAMC2, LAT, LAT2, LCAT, LCP1, LDLR, LEP, LEPQTL1, LEPR, LGALS1,
LGALS9, LGR4, LGR5, LHCGR, LIF, LILRB1, LILRB2, LILRB3, LILRB4, LIPE, LIPI, LNPEP, LPAR1, LPAR2, LPAR3, LPAR4, LPAR5, LPL, LPXN, LRIG1, LRIG3, LRP1, LRP2, LRP6, LRP8,
LTA, LTB4R, LTB4R2, LTBR, LTC4S, LYN, M6PR, MAML1, MAP2K4, MAP3K7, MAPK1, MAPK14, MAPK3, MAPK7, MAPK8, MAPT, MARCO, MARK2, MAS1, MAVS, MBL2, MBP, MC1R, MC2R, MC3R,
MC4R, MC5R, MCHR1, MCHR2, MCL1, MDK, MERTK, MESD, MET, MIA, MIB1, MICA, MICB, MIF, MIR200C, MIR21, MIR494, MIR665, MKI67, MMP1, MMP13, MMP2, MMP3, MMP7, MMP9,
MOAP1, MPDU1, MPL, MRAP, MRAP2, MRC1, MRGPRX2, MS4A1, MSR1, MSRA, MST1R, MTNR1A, MTNR1B, MTOR, MUC1, MUC4, MUSK, MYC, MYD88, NAGPA, NAT1, NCAM1, NCOA1, NCOA2, NCOA3,
NCOA6, NCOR1, NCOR2, NCR1, NCR2, NCR3, NECTIN1, NECTIN2, NEDD4, NEO1, NETO2, NEU1, NEWENTRY, NF1, NF2, NFATC1, NFKB1, NGF, NGFR, NHERF1, NIPA1, NISCH, NKX3-1, NLRP3, NLRP6,
NLRX1, NMU, NOD1, NOD2, NOG, NONO, NOS2, NOS3, NOTCH1, NOTCH2, NOTCH3, NOTCH4, NOX1, NPFFR2, NPPC, NPR1, NPR2, NPR3, NPY, NPY1R, NPY2R, NPY4R, NPY5R, NR0B1, NR0B2,
NR1D1, NR1H2, NR1H3, NR1H4, NR1I2, NR2C1, NR2C2, NR2F2, NR3C1, NR3C2, NR4A1, NR4A2, NR4A3, NR5A2, NRG1, NRIP1, NRL, NRP1, NRP2, NSF, NT5E, NTN1, NTN4, NTRK1, NTRK2,
NTRK3, NTSR1, NUAK1, NUDT6, NUP85, NUP88, OGFR, OLR1, OPRD1, OPRK1, OPRL1, OPRM1, OPTN, OR1G1, ORAI1, OXTR, P2RX1, P2RX2, P2RX3, P2RX4, P2RX5, P2RX6, P2RX7, P2RY1, P2RY11,
P2RY12, P2RY2, P2RY4, P2RY6, PAFAH1B1, PAK1, PANX1, PAQR7, PARP1, PAWR, PCGF2, PCSK9, PDCD1, PDE4D, PDGFA, PDGFB, PDGFRA, PDGFRB, PDIA2, PDZK1, PEBP1, PEBP4, PECAM1, PELP1, PF4,
PGF, PGR, PGRMC1, PHB2, PI4KA, PICALM, PICK1, PIEZO2, PIK3CA, PIK3CG, PILRA, PIM1, PIN1, PKD1, PKN1, PLA2G2A, PLA2G4A, PLAT, PLAUR, PLCB3, PLCE1, PLCG1, PLCG2, PLD1, PLD2,
PLG, PLN, PLXNA1, PLXNA2, PLXNA3, PLXNB1, PLXNB2, PNOC, POMC, POU2F1, PPARA, PPARD, PPARG, PPARGC1B, PPIP5K1, PPL, PPM1D, PPY, PRDX2, PREX1, PRKAB1, PRKACA, PRKAR2A, PRKAR2B, PRKCA,
PRKCD, PRKCE, PRKCQ, PRKD2, PRL, PRLR, PROC, PROCR, PROK1, PROK2, PROKR1, PROKR2, PRSS3, PSEN1, PSMC3IP, PSMC5, PTAFR, PTEN, PTGDR, PTGDR2, PTGDS, PTGER1, PTGER2, PTGER3, PTGER4,
PTGES, PTGES3, PTGFR, PTGIR, PTGS1, PTGS2, PTH1R, PTH2R, PTHLH, PTK2, PTN, PTP4A3, PTPN1, PTPN11, PTPN5, PTPN6, PTPRC, PTPRG, PTPRZ1, PTTG1, PVR, PXN, PYCARD, PYY, RAB11A,
RAB11FIP1, RAB11FIP5, RAB26, RAB4A, RAB5A, RAC1, RACK1, RAMP1, RAMP2, RAMP3, RAN, RANBP9, RAP1B, RAPGEF3, RARA, RARB, RARG, RASA1, RASSF1, RB1, RBSN, REG4, RELA, RELN, REN,
RET, RGMB, RGS19, RGS2, RGS3, RGS4, RGS7BP, RHBDF1, RHO, RHOA, RHOJ, RIC3, RIGI, RILP, RIPK1, RIPK2, RLN2, RLN3, RNF115, RNF126, RNF41, RNF43, RNF5, RO60, ROBO4,
ROCK1, ROR2, RORA, RORC, RPS19, RPS6KB1, RPSA, RRAS2, RSPO1, RTN4, RTP1, RXFP1, RXFP2, RXRA, RXRB, RXRG, RYR1, S100A12, S100A6, S100A8, S1PR1, S1PR2, S1PR3, S1PR4, S1PR5,
SAFB, SCARB1, SCARB2, SCTR, SDC1, SDC2, SDC3, SEC61B, SELL, SELP, SEMA3A, SEMA3C, SEMA4D, SEMA6B, SEMA7A, SERPINA1, SERPINB2, SERPINE1, SERPINF1, SFN, SFRP1, SFTPA1, SFTPD, SH2D1A, SH2D1B,
SH3GL1, SH3KBP1, SHANK2, SHC1, SHH, SIGLEC14, SIGLEC5, SIGLEC7, SIGLEC9, SIGMAR1, SLAMF1, SLAMF6, SLC17A9, SLC18A2, SLC1A4, SLC1A5, SLC23A1, SLC23A2, SLC25A5, SLC29A1, SLC2A4, SLC39A7, SLC6A3, SLC6A4, SLC8A1,
SLCO1B1, SLURP1, SMAD1, SMAD2, SMAD3, SMAD4, SMAD5, SMAD7, SMARCD1, SMARCD3, SMURF1, SNAI2, SNAP91, SNCA, SNTA1, SNX1, SNX17, SOAT1, SOD2, SORCS1, SORL1, SORT1, SP1, SPAM1, SPART,
SPAST, SPHK1, SPHK2, SPN, SPP1, SPRY2, SPX, SRA1, SRC, SREBF1, SRF, SST, SSTR1, SSTR2, SSTR3, SSTR4, SSTR5, STAB1, STAMBP, STAT1, STAT3, STAT5A, STAT5B, STAT6, STUB1,
STX7, SYK, TAAR1, TAAR2, TAAR3P, TAAR4P, TAAR5, TAAR6, TAAR7P, TAAR8, TAAR9, TAB2, TAB3, TAC1, TACR1, TACR2, TACR3, TAS1R1, TAS1R2, TAS1R3, TAS2R1, TAS2R16, TAS2R31, TAS2R38, TAS2R39,
TAS2R43, TAS2R8, TBL1X, TBL1XR1, TBX21, TBXA2R, TCF3, TCF7, TDG, TEK, TF, TFAP2A, TFF1, TFRC, TGFB1, TGFB3, TGFBR1, TGFBR2, TGFBR3, TGM2, TH, THBS1, THOP1, THPO, THRA,
THRB, TIAM1, TICAM2, TIMD4, TIMP3, TIRAP, TLR1, TLR10, TLR2, TLR3, TLR4, TLR5, TLR6, TLR7, TLR8, TLR9, TMED2, TNC, TNF, TNFRSF10A, TNFRSF10B, TNFRSF10C, TNFRSF10D, TNFRSF11B, TNFRSF12A,
TNFRSF13B, TNFRSF13C, TNFRSF14, TNFRSF17, TNFRSF1A, TNFRSF1B, TNFRSF25, TNFRSF4, TNFRSF6B, TNFRSF9, TNFSF10, TNFSF11, TNFSF12, TNFSF13, TNFSF13B, TNFSF14, TNFSF15, TNK2, TNNI3, TNPO3, TOP1, TOP2B, TOR1A, TP53, TP63,
TPH1, TPMT, TPT1, TRA, TRAF2, TRAF3, TRAF6, TRB, TRD, TREM1, TREM2, TREML1, TREML3P, TRG, TRHR, TRIB1, TRIM25, TRIM5, TRPA1, TRPC3, TRPC5, TRPC6, TRPC7, TRPM8, TRPV1,
TSC2, TSC22D3, TSHR, TSLP, TWIST1, TYK2, TYRO3, UCHL1, UCN, UCP1, UGT1A1, UNC5B, UNC5C, UNC93B1, USP22, USP26, USP8, UTS2R, VAPB, VCAM1, VCP, VDR, VEGFA, VEGFB, VEGFC,
VEGFD, VIP, VIPR1, VIPR2, VLDLR, VPREB3, VPS37A, VSNL1, VTN, VWF, WBP2, WFIKKN1, WFIKKN2, WIF1, WNT1, WNT3A, WNT5A, WT1, YY1, ZAP70, ZFHX3, ZMYM2, ZNF653, ZNRF3
